negative regulation of NLRP3 inflammasome complex assembly (GO:1900226)
Homo sapiens, miEAA, GO Annotations indirect mature

microRNAs (271):
hsa-miR-301b-3p, hsa-miR-760, hsa-miR-3667-3p, hsa-miR-4533, hsa-miR-219a-1-3p, hsa-miR-593-5p, hsa-miR-4671-3p, hsa-miR-3175, hsa-miR-4272, hsa-miR-6821-3p, hsa-miR-6515-3p, hsa-miR-26a-5p, hsa-miR-5590-3p, hsa-miR-764, hsa-miR-6810-3p, hsa-miR-4797-5p, hsa-miR-136-5p, hsa-miR-4717-3p, hsa-miR-3121-5p, hsa-miR-548t-5p, hsa-miR-339-5p, hsa-miR-363-5p, hsa-miR-7159-5p, hsa-miR-520b-3p, hsa-miR-6818-3p,
hsa-miR-130b-3p, hsa-miR-365b-3p, hsa-miR-34a-5p, hsa-miR-3675-3p, hsa-miR-548ah-5p, hsa-miR-181d-5p, hsa-miR-21-5p, hsa-miR-6790-3p, hsa-miR-4667-5p, hsa-miR-142-5p, hsa-miR-4635, hsa-miR-15b-3p, hsa-miR-6773-3p, hsa-miR-3064-3p, hsa-miR-520a-3p, hsa-miR-4524b-5p, hsa-miR-7160-5p, hsa-miR-302d-3p, hsa-miR-424-5p, hsa-miR-320a-3p, hsa-miR-155-5p, hsa-miR-593-3p, hsa-miR-106a-3p, hsa-miR-149-5p, hsa-miR-4436b-5p,
hsa-miR-5692a, hsa-miR-6822-3p, hsa-miR-1910-3p, hsa-miR-195-5p, hsa-miR-302c-3p, hsa-miR-4478, hsa-miR-548e-5p, hsa-miR-664a-5p, hsa-miR-6131, hsa-miR-6827-3p, hsa-miR-4786-5p, hsa-miR-130a-3p, hsa-miR-3671, hsa-miR-20a-5p, hsa-miR-6809-3p, hsa-miR-500b-3p, hsa-miR-32-5p, hsa-miR-377-5p, hsa-miR-625-3p, hsa-miR-302b-3p, hsa-miR-587, hsa-miR-4698, hsa-miR-519d-3p, hsa-miR-615-3p, hsa-miR-448,
hsa-miR-151a-5p, hsa-miR-26b-5p, hsa-miR-3666, hsa-miR-17-5p, hsa-miR-10a-5p, hsa-miR-4794, hsa-miR-6778-3p, hsa-miR-6732-3p, hsa-miR-1297, hsa-miR-93-5p, hsa-miR-302a-3p, hsa-miR-371b-5p, hsa-miR-4295, hsa-miR-5089-3p, hsa-miR-3926, hsa-miR-6826-3p, hsa-miR-372-3p, hsa-miR-3934-5p, hsa-miR-1827, hsa-miR-1343-5p, hsa-miR-215-3p, hsa-miR-939-5p, hsa-miR-10b-5p, hsa-miR-6838-5p, hsa-miR-338-5p,
hsa-miR-4695-5p, hsa-miR-105-5p, hsa-miR-378a-5p, hsa-miR-4262, hsa-miR-106b-5p, hsa-miR-4649-3p, hsa-miR-6879-3p, hsa-miR-4793-5p, hsa-miR-15a-5p, hsa-miR-6793-3p, hsa-miR-6864-3p, hsa-miR-431-5p, hsa-miR-375-3p, hsa-miR-33a-3p, hsa-miR-6499-3p, hsa-miR-4684-5p, hsa-miR-3612, hsa-miR-505-3p, hsa-miR-650, hsa-miR-205-3p, hsa-miR-8089, hsa-miR-3202, hsa-miR-3929, hsa-miR-8061, hsa-miR-3165,
hsa-miR-5697, hsa-miR-4709-5p, hsa-miR-6771-3p, hsa-miR-522-3p, hsa-miR-199a-3p, hsa-miR-6843-3p, hsa-miR-769-5p, hsa-miR-16-5p, hsa-miR-3160-3p, hsa-miR-4668-5p, hsa-miR-6763-5p, hsa-miR-6895-3p, hsa-miR-181c-5p, hsa-miR-519c-3p, hsa-miR-186-5p, hsa-miR-25-3p, hsa-miR-6086, hsa-miR-6504-5p, hsa-miR-3942-3p, hsa-miR-3663-5p, hsa-miR-6079, hsa-miR-5699-3p, hsa-miR-2467-3p, hsa-miR-4493, hsa-miR-3160-5p,
hsa-miR-454-3p, hsa-miR-3129-5p, hsa-miR-548s, hsa-miR-455-3p, hsa-miR-6848-3p, hsa-miR-661, hsa-miR-548c-3p, hsa-miR-548az-5p, hsa-miR-485-5p, hsa-miR-224-3p, hsa-miR-199b-3p, hsa-miR-646, hsa-miR-512-3p, hsa-miR-6868-3p, hsa-miR-4257, hsa-miR-221-5p, hsa-miR-92b-3p, hsa-miR-421, hsa-miR-365a-3p, hsa-miR-6849-3p, hsa-miR-3187-3p, hsa-miR-1272, hsa-miR-497-5p, hsa-miR-555, hsa-miR-371a-5p,
hsa-miR-106a-5p, hsa-miR-3609, hsa-miR-4768-5p, hsa-miR-629-5p, hsa-miR-153-3p, hsa-miR-6884-5p, hsa-miR-520e-3p, hsa-miR-519a-3p, hsa-miR-6509-3p, hsa-miR-373-5p, hsa-miR-372-5p, hsa-miR-6845-3p, hsa-miR-4465, hsa-miR-4796-3p, hsa-miR-1914-5p, hsa-miR-205-5p, hsa-miR-4757-5p, hsa-miR-6835-3p, hsa-miR-1244, hsa-miR-3613-3p, hsa-miR-6801-3p, hsa-miR-6825-5p, hsa-miR-383-3p, hsa-miR-194-5p, hsa-miR-640,
hsa-miR-520h, hsa-let-7b-5p, hsa-miR-520c-3p, hsa-miR-4524a-5p, hsa-miR-6516-5p, hsa-miR-6873-3p, hsa-miR-6744-3p, hsa-miR-652-3p, hsa-miR-212-5p, hsa-miR-7853-5p, hsa-miR-520d-3p, hsa-miR-4294, hsa-miR-129-5p, hsa-miR-6074, hsa-miR-942-5p, hsa-miR-6734-3p, hsa-miR-6511a-5p, hsa-miR-4725-5p, hsa-miR-125a-3p, hsa-miR-802, hsa-miR-4307, hsa-miR-519b-3p, hsa-miR-302e, hsa-miR-376a-5p, hsa-miR-324-3p,
hsa-miR-8055, hsa-miR-92a-3p, hsa-miR-607, hsa-miR-580-3p, hsa-miR-373-3p, hsa-miR-6861-5p, hsa-miR-3692-3p, hsa-miR-181b-5p, hsa-miR-616-5p, hsa-miR-4293, hsa-miR-7977, hsa-miR-15b-5p, hsa-miR-6509-5p, hsa-miR-340-5p, hsa-miR-4724-5p, hsa-miR-140-3p, hsa-miR-32-3p, hsa-miR-503-5p, hsa-miR-3190-5p, hsa-miR-4421, hsa-miR-520g-3p, hsa-miR-8057, hsa-miR-6745, hsa-miR-6878-3p, hsa-miR-301a-3p,
hsa-miR-877-5p, hsa-miR-331-3p, hsa-miR-4487, hsa-miR-8073, hsa-miR-665, hsa-miR-4753-3p, hsa-miR-4760-5p, hsa-miR-20b-5p, hsa-miR-130b-5p, hsa-miR-3150a-3p, hsa-miR-340-3p, hsa-miR-526b-3p, hsa-miR-4700-5p, hsa-miR-1236-3p, hsa-miR-3672, hsa-miR-4529-5p, hsa-miR-33a-5p, hsa-miR-558, hsa-miR-181a-5p, hsa-miR-6833-3p, hsa-miR-3064-5p
